GOBP_REGULATION_OF_RELEASE_OF_CYTOCHROME_C_FROM_MITOCHONDRIA
Mus musculus, MSigDB 2026.2.Mm, GO biological process

regulation of release of cytochrome c from mitochondria

Exact source: GO:0090199

Members (49):
Bnip3, Bmf, Opa1, Bbc3, Plscr3, Prkaa1, Gper1, Bak1, Lmna, Pla2g6, Prkn, Bad, Prkaa2, Trp53, Mllt11, Tnfsf10, Triap1, Fam162a, Bcl2l1, Moap1, Gpx1, Hgf, Ppif, Hrk, Parl,
Prelid1, Bik, Nol3, Pink1, Bid, Fxn, Bcl2l2, Bax, Pycard, Psmd10, Higd1a, Fas, Wdr35, Casp6, Akt1, Mmp9, Ghitm, Mfn2, Plaur, Arrb2, Igf1, Gzmk, Bcl2l11, Pmaip1
